Organism: Homo sapiens
Source: Enrichr library Rummagene kinases
Set type: gene sets mined from supplementary tables of open-access papers
Resource: https://rummagene.com/

Genes (41):
ULK1 HTT NF2 ATN1 AP1M1 DVL1P1 LDOC1 MEGF8 AP2A2 ARFGAP1 GGA3 DVL1 DLGAP4 PRRC2A ARHGEF7 DLG3 DLG4 CRTC1 BCR CSNK1D NUMBL AP2M1 SH3KBP1 ATXN1 EIF4G1
GRB2 EPN1 ADGRL1 PPP6R2 GAK TAOK2 ARF1 YWHAG BRSK2 SYNGAP1 HGS SHANK2 SYVN1 SPTBN1 UBC ADGRB2

Gene set: PMC6815046-13073 2019 678 MOESM3 ESM.xlsx-TAOK2-Unnamed 0 TAOK2
Study: PMC6815046
